Organism: Homo sapiens
Source: Rat Genome Database disease ontology annotations
Evidence codes: IAGP association of genotype and phenotype

Genes annotated directly (1):
- PLCG2 (phospholipase C gamma 2): IAGP from ClinVar; IAGP from OMIM; IAGP from ClinVar PMID:17576681; 3 more

Disease: autoinflammation, antibody deficiency, and immune dysregulation syndrome
An autoimmune disease characterized by recurrent blistering skin lesions with a dense inflammatory infiltrate and variable involvement of other tissues, including joints, the eye, and the gastrointestinal tract that has material basis in heterozygous mutation in the PLCG2 gene on chromosome 16q23.
Identifier: DOID:0070615
Synonyms: APLAID; autoinflammation and PLCG2-associated antibody deficiency and immune dysregulation; AUTOINFLAMMATION, ANTIBODY DEFICIENCY, AND IMMUNE DYSREGULATION; autoinflammation, antibody deficiency, and immune dysregulation, PLCG2-associated; AUTOINFLAMMATION-PLCG2-ASSOCIATED ANTIBODY DEFICIENCY-IMMUNE DYSREGULATION
Parent terms: is a autosomal dominant disease; is a primary immunodeficiency disease; is a Hereditary Autoinflammatory Diseases
